# NEK11 (NIMA related kinase 11)

Organism: Homo sapiens
Source: PTMsigDB
Category: kinase substrate sites from in vitro kinase-to-phosphosite screens

Substrates and sites (11):
- TUBA3D (tubulin alpha 3d): T82
- RPL13 (ribosomal protein L13): S109
- THRAP3 (thyroid hormone receptor associated protein 3): S234
- NEK11 (NIMA related kinase 11): S414; T15; T19
- RPL27A (ribosomal protein L27a): S106
- FTSJ3 (FtsJ RNA 2'-O-methyltransferase 3): S688
- RANBP3 (RAN binding protein 3): T295
- H1-2 (H1.2 linker histone, cluster member): S2; T4
- TPM3 (tropomyosin 3): T241
- RPS28 (ribosomal protein S28): S41
- RPL3 (ribosomal protein L3): T189
